Organism: Homo sapiens
Source: Harmonizome dataset HuGE Navigator Gene-Phenotype Associations
Set type: phenotype
Association: gene-phenotype associations by automated GWAS curation
Measurement: genetic association by text-mining

Genes (61):
- ABCB11 (ATP binding cassette subfamily B member 11)
- ACE (angiotensin I converting enzyme)
- ADH1B (alcohol dehydrogenase 1B (class I), beta polypeptide)
- ADH1C (alcohol dehydrogenase 1C (class I), gamma polypeptide)
- AGT (angiotensinogen)
- AGTR1 (angiotensin II receptor type 1)
- ALDH2 (aldehyde dehydrogenase 2 family member)
- APOE (apolipoprotein E)
- CAT (catalase)
- CCL2 (C-C motif chemokine ligand 2)
- CCL5 (C-C motif chemokine ligand 5)
- CCR5 (C-C motif chemokine receptor 5)
- CD14 (CD14 molecule)
- CTLA4 (cytotoxic T-lymphocyte associated protein 4)
- CXCL1 (C-X-C motif chemokine ligand 1)
- CXCL12 (C-X-C motif chemokine ligand 12)
- CXCL8 (C-X-C motif chemokine ligand 8)
- CXCR2 (C-X-C motif chemokine receptor 2)
- CYP1A1 (cytochrome P450 family 1 subfamily A member 1)
- CYP2E1 (cytochrome P450 family 2 subfamily E member 1)
- DRD2 (dopamine receptor D2)
- GABRB3 (gamma-aminobutyric acid type A receptor subunit beta3)
- GABRG2 (gamma-aminobutyric acid type A receptor subunit gamma2)
- GSTM1 (glutathione S-transferase mu 1)
- GSTP1 (glutathione S-transferase pi 1)
- GSTT1 (glutathione S-transferase theta 1)
- HFE (homeostatic iron regulator)
- HIF1A (hypoxia inducible factor 1 subunit alpha)
- HMOX1 (heme oxygenase 1)
- IL10 (interleukin 10)
- IL12B (interleukin 12B)
- IL1A (interleukin 1 alpha)
- IL1B (interleukin 1 beta)
- IL1RN (interleukin 1 receptor antagonist)
- IL2 (interleukin 2)
- IL4 (interleukin 4)
- IL6 (interleukin 6)
- KDR (kinase insert domain receptor)
- KRT8 (keratin 8)
- MMP3 (matrix metallopeptidase 3)
- MPO (myeloperoxidase)
- MTHFR (methylenetetrahydrofolate reductase)
- NAT2 (N-acetyltransferase 2)
- NFKB1 (nuclear factor kappa B subunit 1)
- NFKBIA (NFKB inhibitor alpha)
- NOD2 (nucleotide binding oligomerization domain containing 2)
- NOS3 (nitric oxide synthase 3)
- PNPLA3 (patatin like domain 3, 1-acylglycerol-3-phosphate O-acyltransferase)
- PPARG (peroxisome proliferator activated receptor gamma)
- RGS4 (regulator of G protein signaling 4)
- SERPINA1 (serpin family A member 1)
- SERPINE1 (serpin family E member 1)
- SLC6A4 (solute carrier family 6 member 4)
- SOD2 (superoxide dismutase 2)
- TGFB1 (transforming growth factor beta 1)
- TLR2 (toll like receptor 2)
- TLR4 (toll like receptor 4)
- TNF (tumor necrosis factor)
- VDR (vitamin D receptor)
- VEGFA (vascular endothelial growth factor A)
- XRCC1 (X-ray repair cross complementing 1)

Gene list: Liver Cirrhosis, Alcoholic
